# protein C-terminal S-isoprenylcysteine carboxyl O-methyltransferase activity

Organism: Arabidopsis thaliana
Source: Gene Ontology annotations
Aspect: molecular function
Evidence codes: EXP inferred from experiment; IBA biological aspect of ancestor; IDA direct assay; IEA electronic annotation; IGI genetic interaction

Catalysis of the reaction: S-adenosyl-L-methionine + protein C-terminal S-farnesyl-L-cysteine = S-adenosyl-L-homocysteine + protein C-terminal S-farnesyl-L-cysteine methyl ester.

Genes annotated directly (2):
- ATSTE14B (Isoprenylcysteine carboxyl methyltransferase (ICMT) family): enables, IDA PMID:12472689; IGI with SGD:S000002818 PMID:12472689; IEA; IBA
- STE14A (S-isoprenylcysteine O-methyltransferase): enables, EXP PMID:11135111; IDA PMID:11352465; IDA PMID:12472689; IGI with SGD:S000002818 PMID:12472689; 2 more

Identifier: GO:0004671
Synonyms: protein-S-isoprenylcysteine O-methyltransferase activity
Parent terms: is a protein C-terminal carboxyl O-methyltransferase activity; is a S-adenosylmethionine-dependent methyltransferase activity
